decreased lung glycogen level
Mus musculus, Mouse Genome Informatics, Mammalian Phenotype annotations of single-gene genotypes

less than the normal concentration of a readily converted carbohydrate reserve in lung

Identifier: MP:0031007
Synonyms: decreased pulmonary glycogen level; reduced lung glycogen level; reduced pulmonary glycogen level
Parent terms: is a decreased glycogen level; is a abnormal lung glycogen level

Genes whose perturbation gives this phenotype (2):
- Gys1 (glycogen synthase 1, muscle): Gys1<tm1a(EUCOMM)Wtsi>/Gys1<tm1a(EUCOMM)Wtsi> PMID:33219378
- Gyg1 (glycogenin 1): Gyg1<tm1a(KOMP)Wtsi>/Gyg1<tm1a(KOMP)Wtsi> PMID:33219378
